Term: mononuclear cell
Species: Homo sapiens
Database: TISSUES (Jensen lab), knowledge channel; confidence from 1 to 5
Description: A cell having only one nucleus, especially: MONOCYTE.
Identifier: BTO:0000878
Parent terms: is a hematopoietic cell
Child terms with annotated genes: peripheral blood mononuclear cell (26); mononuclear phagocyte (72)
Aspect: BrendaTissueOBO

Genes annotated directly: confidence 4, UniProtKB-RC (97):
- ADAM17 (ADAM metallopeptidase domain 17)
- APC (APC regulator of Wnt signaling pathway)
- ARIH1 (ariadne RBR E3 ubiquitin protein ligase 1)
- ATP10D (ATPase phospholipid transporting 10D (putative))
- BANP (BTG3 associated nuclear protein)
- C1QA (complement C1q A chain)
- C1QC (complement C1q C chain)
- CCL17 (C-C motif chemokine ligand 17)
- CCL23 (C-C motif chemokine ligand 23)
- CCR1 (C-C motif chemokine receptor 1)
- CCR3 (C-C motif chemokine receptor 3)
- CCRL2 (C-C motif chemokine receptor like 2)
- CD27 (CD27 molecule)
- CD300E (CD300e molecule)
- CD300LD (CD300 molecule like family member d)
- CD82 (CD82 molecule)
- CEACAM1 (CEA cell adhesion molecule 1)
- CFLAR (CASP8 and FADD like apoptosis regulator)
- CLEC10A (C-type lectin domain containing 10A)
- CLEC17A (C-type lectin domain containing 17A)
- CLIP1 (CAP-Gly domain containing linker protein 1)
- CTSG (cathepsin G)
- CXCL1 (C-X-C motif chemokine ligand 1)
- CXCL11 (C-X-C motif chemokine ligand 11)
- CXCL3 (C-X-C motif chemokine ligand 3)
- CXCL5 (C-X-C motif chemokine ligand 5)
- CXCL9 (C-X-C motif chemokine ligand 9)
- CXCR4 (C-X-C motif chemokine receptor 4)
- CYSLTR1 (cysteinyl leukotriene receptor 1)
- DCSTAMP (dendrocyte expressed seven transmembrane protein)
- DUSP7 (dual specificity phosphatase 7)
- FAS (Fas cell surface death receptor)
- FASTK (Fas activated serine/threonine kinase)
- FBP1 (fructose-bisphosphatase 1)
- FPR2 (formyl peptide receptor 2)
- GPR171 (G protein-coupled receptor 171)
- HCAR3 (hydroxycarboxylic acid receptor 3)
- HHEX (hematopoietically expressed homeobox)
- HMGN2 (high mobility group nucleosomal binding domain 2)
- HSP90AA1 (heat shock protein 90 alpha family class A member 1)
- ICOSLG (inducible T cell costimulator ligand)
- IFNAR2 (interferon alpha and beta receptor subunit 2)
- IL13 (interleukin 13)
- IL1B (interleukin 1 beta)
- IRAK3 (interleukin 1 receptor associated kinase 3)
- IRF8 (interferon regulatory factor 8)
- KIR3DL1 (killer cell immunoglobulin like receptor, three Ig domains and long cytoplasmic tail 1)
- KTN1 (kinectin 1)
- LCK (LCK proto-oncogene, Src family tyrosine kinase)
- LILRB2 (leukocyte immunoglobulin like receptor B2)
- LILRB3 (leukocyte immunoglobulin like receptor B3)
- LILRB4 (leukocyte immunoglobulin like receptor B4)
- LITAF (lipopolysaccharide induced TNF factor)
- LTC4S (leukotriene C4 synthase)
- LY6E (lymphocyte antigen 6 family member E)
- LY86 (lymphocyte antigen 86)
- MARK3 (microtubule affinity regulating kinase 3)
- MECOM (MDS1 and EVI1 complex locus)
- MKKS (MKKS centrosomal shuttling protein)
- MT1H (metallothionein 1H)
- NFATC1 (nuclear factor of activated T cells 1)
- NFKBIA (NFKB inhibitor alpha)
- NFKBIZ (NFKB inhibitor zeta)
- NR1D2 (nuclear receptor subfamily 1 group D member 2)
- NRTN (neurturin)
- OAS3 (2'-5'-oligoadenylate synthetase 3)
- OASL (2'-5'-oligoadenylate synthetase like)
- PARG (poly(ADP-ribose) glycohydrolase)
- PDE4A (phosphodiesterase 4A)
- PIK3C2B (phosphatidylinositol-4-phosphate 3-kinase catalytic subunit type 2 beta)
- POU2AF1 (POU class 2 homeobox associating factor 1)
- PPBP (pro-platelet basic protein)
- PRCC (proline rich mitotic checkpoint control factor)
- PTK2B (protein tyrosine kinase 2 beta)
- RC3H2 (ring finger and CCCH-type domains 2)
- RUNX1 (RUNX family transcription factor 1)
- RUNX1T1 (RUNX1 partner transcriptional co-repressor 1)
- RUVBL1 (RuvB like AAA ATPase 1)
- SCO2 (synthesis of cytochrome C oxidase 2)
- SERPINB2 (serpin family B member 2)
- SIGLEC1 (sialic acid binding Ig like lectin 1)
- SIPA1 (signal-induced proliferation-associated 1)
- SIRPA (signal regulatory protein alpha)
- SLC7A5 (solute carrier family 7 member 5)
- STAMBP (STAM binding protein)
- STAMBPL1 (STAM binding protein like 1)
- TFE3 (transcription factor binding to IGHM enhancer 3)
- TNFRSF10D (TNF receptor superfamily member 10d)
- TNFSF13B (TNF superfamily member 13b)
- TNIP3 (TNFAIP3 interacting protein 3)
- TOR2A (torsin family 2 member A)
- TREM1 (triggering receptor expressed on myeloid cells 1)
- TSPAN7 (tetraspanin 7)
- TXN (thioredoxin)
- UBE2D2 (ubiquitin conjugating enzyme E2 D2)
- ZNF688 (zinc finger protein 688)
- ZNF785 (zinc finger protein 785)
